Transcription factor: ARID3C (AT-rich interaction domain 3C)
Species: Homo sapiens
Database: ChEA3 tissue library, retina
Content: genes co-expressed with the factor in samples of this tissue

Co-expressed genes (300):
SLC25A41, OR10V1, RP11-74M13.6, OR4A6P, RP11-513D4.1, RP1-128M12.3, RP11-20B24.3, GP9, RAC1P3, MTND6P33, RP5-1024G6.9, OR5H7P, CTD-3093B17.2, RP11-370P15.1, RP11-762J3.1, FAM197Y1P, CTB-23I7.3, RP11-651H2.1, OR5H2, CDY20P, USP9YP6, AE000659.41, RP11-101B14.4, CDY14P, CDY23P,
AC007967.4, HLA-DQB3, IGHVII-49-1, RP11-272G22.1, MRPS36P5, PUDPP1, RNF19BPX, RP11-585K6.2, RP11-622A1.1, RP11-432M8.20, SASH3, OR4A21P, RP11-109F19.1, RP11-397K18.1, CTB-83J4.3, RP3-378P9.1, IGKV3-25, RP11-453O22.1, CES1P2, RP11-245G13.1, AC011233.2, OR7E163P, MAS1LP2, AC005626.3, IGHVIII-26-1,
RP11-19P22.6, PRELID3BP2, OR1A1, AP000351.4, KRTAP19-9P, SSX14P, GU182343.1, RP11-366M4.18, SIGLEC21P, MTCO2P32, RP11-529G21.3, TRAV4, OR13D2P, AL591704.9, OR1X5P, NUTF2P8, RP11-793H4.1, SPANXN5, AC018880.1, FAM166AP9, MTCO2P23, LILRP2, XAGE1A, RP11-436P7.1, OR1I1,
RP5-859I17.3, TRAV35, U82671.8, RP11-275N1.3, RNASE12, RPL12P36, RP11-294C11.7, MTND3P24, OR2V2, ZACNP1, NOTCH2P1, TRGJP1, VN1R40P, RP11-375N9.2, OR1X1P, CTA-125H2.3, FGF6, AC092570.4, OR2AS2P, RP13-644M16.4, OR2J3, S100A12, CALR4P, RP11-512N21.1, HMGB1P18,
ATP5MGP5, RP11-137D19.1, RP11-115A15.4, HMGB1P38, GOLGA6L11P, RFPL4AP6, AC093084.1, OR8B3, MTND1P30, RP3-377O6.2, EIF4A2P5, AC098817.5, RAB11AP2, RP11-74M13.5, RP11-536C10.19, FXNP1, APOOP2, DEFB136, KRT18P35, VN1R79P, RP3-491M17.1, CLECL1, AC092638.2, RP5-884C9.3, DNAJA1P1,
CLUHP11, OR1L6, OR2AH1P, TSPAN16, OR7E37P, RPL21P66, MTCO2P33, NDUFB4P7, TRAV10, HNRNPA1P51, RP11-193H5.9, PRG3, NPM1P51, SPATA16, RPIAP1, TXNP5, GRPEL2P3, RFPL4AP7, RP11-241N4.2, RP11-670N15.2, AC008984.7, TMCC1P1, AC018892.8, RP11-360A9.3, OR5M12P,
TNP1, RP4-612B18.3, RP11-325L12.3, AC012075.1, CTD-3073N11.5, OSBPL9P1, OR4R3P, OR5BA1P, RPL12P46, AC009263.2, OR2W5, RP11-359H3.4, RP11-332E19.1, SLC6A21P, OR5K4, AK6P1, BX682235.1, RP11-80F22.16, SAP18P1, DDX43P2, TOMM22P1, RP11-744K17.8, RP11-603B13.1, CTD-2593A12.3, OR6R1P,
HMGN2P31, RP11-552J9.11, RP11-575C1.1, RP11-513D4.3, MEP1AP4, TREML4, KRT84, RP11-692E14.1, OR52A5, TULP3P1, RP11-1267H10.4, OR11H6, RP13-77O11.12, RP11-578F21.6, RPS29P28, MTCO1P54, SLC67A1-AS, CTA-313A17.5, IFNL1, RP11-344G13.2, BPIFA2, OR14K1, OR5AN1, RP1-272E8.2, SLC35G4,
IL9RP2, AZGP1P1, AC092106.2, TRBV5-2, TACC1P1, OR7E87P, IGLVVI-25-1, UGT2B25P, BPIFB2, OR8H3, RP11-25C15.1, IFNA4, TAS2R41, ACCSL, AC009500.2, RP3-340H11.2, RP11-432M8.1, SNURFL, IGKV3D-11, QTRT1P1, GEMIN2P1, ABCB10P1, USP17L18, OR13Z2P, CPN1,
EEF1A1P39, OR10J6P, CTSLP8, IGKV3OR22-2, RP11-187E13.3, OR8U3, AF003529.2, RP11-200A13.1, OR2M1P, RAC1P6, OR13C5, CENPUP2, KB-1572G7.4, MED15P7, CTD-2200P10.3, RP11-638D14.1, HNF4GP1, MTND3P12, TPM3P2, TRBV7-6, RP4-666O22.3, RP11-419L20.2, PRAMEF5, KRTAP20-2, AP000648.3,
ADAM30, OR6C5P, OR9S24P, GAS2L2, NDUFB4P11, LARP7P1, PRSS3P1, RP11-267C16.2, H2BC1, RP11-18B3.3, AQP2, SDR42E1P4, MS4A6E, TRAJ58, FANCD2P2, OR2AS1P, UBTFL8, OR7E23P, IGKV2OR2-1, WBP1LP1, OR10AB1P, RP11-313I2.6, DEFB121, KRTAP25-1, RP11-356M17.1,
AC003958.6, AC005014.5, SNRPCP3, RP11-403I13.9, MTND4LP18, RP11-522B15.6, PPBP, RP4-630C24.1, OR2T29, CYP3A54P, RP11-529O20.2, TRAV27, OR56B2, RP5-901A4.4, RPL21P126, RPL7L1P3, RP11-404E12.1, RP11-497J7.4, RP11-302F12.4, TRIM51DP, RP11-502F1.2, EEF1GP4, RP11-515C16.7, RP11-318I4.2, BMX
